Ritscher-Schinzel syndrome 1
Xenopus laevis, Alliance of Genome Resources disease annotations

A Ritscher-Schinzel syndrome that has material basis in homozygous mutation in the KIAA0196 gene on chromosome 8q24.

Identifier: DOID:0060571
Synonyms: RTSC1
Parent terms: is a autosomal recessive disease; is a Ritscher-Schinzel syndrome
Evidence codes: IEA electronic annotation

Associated genes (1):
- washc5.S (WASH complex subunit 5 S homeolog): implicated via orthology, IEA based on WASHC5 (Hsa)
